Organism: Caenorhabditis elegans
Source: Gene Ontology annotations
Aspect: molecular function
Evidence codes: IEA electronic annotation; ISS sequence or structural similarity

Genes annotated directly (5):
- hpx-2 (Heme peroxidase 2 light chain): enables, IEA; ISS
- mlt-7 (Peroxidase mlt-7 light chain): enables, IEA
- skpo-1 (Peroxidase skpo-1): enables, IEA; ISS
- skpo-2 (peroxidase): enables, IEA
- skpo-3 (peroxidase): enables, IEA

GO term: lactoperoxidase activity
Catalysis of the reaction: 2 a phenolic donor + H2O2 = 2 a phenolic radical donor + 2 H2O.
Identifier: GO:0140825
Parent terms: is a peroxidase activity
